# striated muscle tissue development

Organism: Canis lupus familiaris
Source: Gene Ontology annotations
Aspect: biological process
Evidence codes: IBA biological aspect of ancestor; IEA electronic annotation

The process whose specific outcome is the progression of a striated muscle over time, from its formation to the mature structure. Striated muscle contain fibers that are divided by transverse bands into striations, and cardiac and skeletal muscle are types of striated muscle. Skeletal muscle myoblasts fuse to form myotubes and eventually multinucleated muscle fibers. The fusion of cardiac cells is very rare and can only form binucleate cells.

Genes annotated directly (2):
- PGM5 (phosphoglucomutase 5): involved in, IBA; IEA
- POPDC1 (popeye domain cAMP effector 1): involved in, IEA

Further genes annotated to more specific terms (108):
- KDM6B (lysine demethylase 6B)
- CAV2 (caveolin 2)
- LMOD3 (leiomodin 3)
- MYL11 (myosin light chain 11)
- BMP4 (bone morphogenetic protein 4)
- MED1 (mediator complex subunit 1)
- HEY2 (hes related family bHLH transcription factor with YRPW motif 2)
- ISL1 (ISL LIM homeobox 1)
- FOXP2 (forkhead box P2)
- TTN (titin)
- KLHL41 (kelch like family member 41)
- TGFB1 (transforming growth factor beta 1)
- GATA6 (GATA binding protein 6)
- PROX1 (prospero homeobox 1)
- GREM1 (gremlin 1, DAN family BMP antagonist)
- BMPR1A (bone morphogenetic protein receptor type 1A)
- IRX3 (iroquois homeobox 3)
- DSP (desmoplakin)
- SHOX2 (SHOX homeobox 2)
- CFLAR (CASP8 and FADD like apoptosis regulator)
- MYOZ2 (myozenin 2)
- MYL3 (myosin light chain 3)
- FHOD3 (formin homology 2 domain containing 3)
- MYL7 (myosin light chain 7)
- PAX7 (paired box 7)
- POPDC2 (popeye domain cAMP effector 2)
- TBX20 (T-box transcription factor 20)
- NPHS1 (NPHS1 adhesion molecule, nephrin)
- FHL2 (four and a half LIM domains 2)
- MYF5 (myogenic factor 5)
- VRK3 (VRK serine/threonine kinase 3)
- PRICKLE1 (prickle planar cell polarity protein 1)
- DIPK2A (divergent protein kinase domain 2A)
- MSTN (myostatin)
- DMD (dystrophin)
- DLL4 (delta like canonical Notch ligand 4)
- S1PR1 (sphingosine-1-phosphate receptor 1)
- TCF21 (transcription factor 21)
- NRAP (nebulin related anchoring protein)
- RTL1 (retrotransposon Gag like 1)
- NEB (nebulin)
- SGCZ (sarcoglycan zeta)
- SMAD7 (SMAD family member 7)
- MSC (musculin)
- LRRC10 (leucine rich repeat containing 10)
- SGCD (sarcoglycan delta)
- TGFB2 (transforming growth factor beta 2)
- MYL2 (myosin light chain 2)
- NOG (noggin)
- NOTCH1 (notch receptor 1)
- BMP10 (bone morphogenetic protein 10)
- TNNC1 (troponin C1, slow skeletal and cardiac type)
- SMAD4 (SMAD family member 4)
- PKP2 (plakophilin 2)
- MYH14 (myosin heavy chain 14)
- DSG2 (desmoglein 2)
- POU4F1 (POU class 4 homeobox 1)
- SGCG (sarcoglycan gamma)
- MYF6 (myogenic factor 6)
- WNT3A (Wnt family member 3A)
- SELENON (selenoprotein N)
- FOXH1 (forkhead box H1)
- ANKRD1 (ankyrin repeat domain 1)
- MYOCD (myocardin)
- BMP7 (bone morphogenetic protein 7)
- GATA5 (GATA binding protein 5)
- ANHX (anomalous homeobox)
- ASB2 (ankyrin repeat and SOCS box containing 2)
- MYBPC3 (myosin binding protein C3)
- TCAP (titin-cap)
- SEMA3C (semaphorin 3C)
- MYOZ3 (myozenin 3)
- ALPK3 (alpha kinase 3)
- MESP1 (mesoderm posterior bHLH transcription factor 1)
- ACTN2 (actinin alpha 2)
- MYOD1 (myogenic differentiation 1)
- NDUFV2 (NADH:ubiquinone oxidoreductase core subunit V2)
- PDGFRA (platelet derived growth factor receptor alpha)
- VPS54 (VPS54 subunit of GARP complex)
- ZFPM1 (zinc finger protein, FOG family member 1)
- EDNRA (endothelin receptor type A)
- TBX5 (T-box transcription factor 5)
- MAML1 (mastermind like transcriptional coactivator 1)
- MYLK3 (myosin light chain kinase 3)
- ZFPM2 (zinc finger protein, FOG family member 2)
- ACVR1 (activin A receptor type 1)
- SIX4 (SIX homeobox 4)
- NEBL (nebulette)
- POPDC3 (popeye domain cAMP effector 3)
- MYOG (myogenin)
- ALPK2 (alpha kinase 2)
- CSRP3 (cysteine and glycine rich protein 3)
- PLEC (plectin)
- MYORG (myogenesis regulating glycosidase)
- LEMD2 (LEM domain nuclear envelope protein 2)
- MYLK2 (myosin light chain kinase 2)
- HAND1 (heart and neural crest derivatives expressed 1)
- ENG (endoglin)
- KLHL40 (kelch like family member 40)
- SIK1 (salt inducible kinase 1)
- MEGF10 (multiple EGF like domains 10)
- MYH11 (myosin heavy chain 11)
- CHRND (cholinergic receptor nicotinic delta subunit)
- SIX1 (SIX homeobox 1)
- NKX2-6 (NK2 homeobox 6)
- TNNT2 (troponin T2, cardiac type)
- RYR1 (ryanodine receptor 1)
- PDGFRB (platelet derived growth factor receptor beta)

Identifier: GO:0014706
Parent terms: is a muscle tissue development
Child terms with annotated genes: pulmonary myocardium development (1); skeletal muscle tissue development (37); cardiac muscle tissue development (73)
